PMC10129169-cm9-136-707-s010.xlsx-Supplementary Table 9-Supplementary Table 9 Up Regulated Genes In Epithelial Cells From SMC scRNA-seq Dataset
Homo sapiens, Enrichr library Rummagene signatures

Study: PMC10129169
Set type: gene sets mined from supplementary tables of open-access papers
Resource: https://rummagene.com/

Labelled up (172):
ACTG1, AGPAT2, AGR2, AGR3, AHCY, ALDOA, ANXA2, ANXA2P2, ANXA4, AREG, ARL14, ASCL2, ASS1, ATP1B1, ATP5MC3, CAMK2N1, CD24, CD9, CDC42EP5, CDH1, CDH17, CDX1, CEACAM1, CEACAM5, CEACAM6,
CEACAM7, CHMP4B, CHMP4BP1, CKB, CLDN3, CLDN4, CLDN7, COX5A, COX5B, CXCL1, CXCL2, CXCL3, CYC1, CYSTM1, DPEP1, DSG2, DSP, DSTN, EDN1, EIF6, ELF3, EPCAM, EPHA2, ETHE1, FABP1,
FAM3D, FERMT1, FHL2, FXYD3, GDF15, GGCT, GGH, GPR15LG, GPRC5A, GPX2, GSTP1, H2AJ, HEBP2, HMGA1, ID1, IFI27, IFI27L1, IFI27L2, IGFBP2, KLF5, KRT18, KRT19, KRT20, KRT8, LCN2,
LGALS3, LGALS4, LMO7, LRATD1, LSR, MAL2, MARCKSL1, MDK, MGST1, MISP, MMP7, MPST, MT-CO2, MT-CO3, MT-ND1, MT-ND4, MT1X, MT2A, MUC13, NCOA7, NDUFB9, NQO1, OLFM4, PCBD1, PDCD5,
PDLIM1, PDZK1IP1, PERP, PHB1, PHGR1, PHLDA2, PIGR, PKP3, PLA2G2A, PLPP2, PPA1, PPDPF, PPP1R1B, PRAP1, PRDX5, PRSS1, PRSS2, PRSS3, PRSS3P2, PSG1, PSG3, PSG4, PSG6, PSG7, PSG8,
PSG9, RAB25, RAC1, RBCK1, RHOB, RND3, RPL8, RPS18, RPS21, RRBP1, S100A10, S100A14, S100A16, S100A6, SCD, SDC4, SERINC2, SFN, SLC12A2, SLC25A5, SLPI, SMIM22, SOX4, SOX9, SPINK1,
SPINT2, SRI, ST14, STARD10, TACSTD2, TFF1, TFF3, TIMM13, TKT, TM4SF1, TMEM141, TMEM54, TNFRSF12A, TPM1, TRIM31, TSPAN1, TSPAN8, TXN, UQCRH, UQCRHL, UQCRQ, VIL1
